thiamine phosphate phosphatase activity
Candida parapsilosis CDC317, Gene Ontology annotations

Catalysis of the reaction: thiamine phosphate + H2O = thiamine + phosphate.

Identifier: GO:0042131
Synonyms: thiamin monophosphate phosphatase; thiamin phosphate phosphatase activity; ThMPase
Parent terms: is a phosphatase activity
Aspect: molecular function
Evidence codes: IEA electronic annotation

Genes annotated directly (1):
- PHO113 (acid phosphatase): enables, IEA
